# G/U mismatch-specific uracil-DNA glycosylase activity

Organism: Macaca mulatta
Source: Gene Ontology annotations
Aspect: molecular function
Evidence codes: IEA electronic annotation

Hydrolyzes mismatched double-stranded DNA and polynucleotides, releasing free uracil and leaving an apyrimidinic (AP) site.

Genes annotated directly (1):
- TDG (thymine DNA glycosylase): enables, IEA

Identifier: GO:0043739
Synonyms: GU mismatch-specific uracil-DNA glycosylase activity; MUG
Parent terms: is a uracil DNA N-glycosylase activity; is a pyrimidine-specific mismatch base pair DNA N-glycosylase activity
